Organism: Homo sapiens
Source: DSigDB
Evidence: text mining of abstracts

Genes named with it (3):
- DECR1 (2,4-dienoyl-CoA reductase 1): PMID 21502186, 21290548, 24890653, 22281742, 24510762
- INHA (inhibin subunit alpha): PMID 21678907, 23025997, 22355528, 20353826, 23819803, 23414808
- NLN (neurolysin): PMID 20429517, 23819803, 23223036, 23414808, 23185246, 24791527

Compound: fosmidomycin
